DSG3 (Homo sapiens): relations recorded in curated interaction databases

DSG3 interacts with AGPAT1 (BioGRID) [PMID 33961781]; C18orf21 (BioGRID) [PMID 33961781]; CACUL1 (BioGRID) [PMID 33961781]; CASP3 (HPRD) [PMID 11500511]; CCR1 (BioGRID) [PMID 33961781]; CERS3 (BioGRID) [PMID 33961781]; CHD3 (BIND) [PMID 15383276]; CSGALNACT1 (BioGRID) [PMID 33961781]; FNDC5 (BioGRID) [PMID 33961781]; FRMD1 (IntAct/BioGRID) [PMID 28514442, 33961781]; FSTL1 (BioGRID) [PMID 33961781]; FURIN (HPRD) [PMID 12586364]; GOT1 (BioGRID) [PMID 33961781]; HSF2 (BioGRID) [PMID 33961781]; HTT (BIND) [PMID 15383276]; JUP (BioGRID/HPRD) [PMID 7738346]; MAP1LC3A (BIND) [PMID 15383276]; MBNL1 (BioGRID) [PMID 33961781]; NRSN1 (BioGRID) [PMID 33961781]; OAZ3 (IntAct/BioGRID) [PMID 28514442, 33961781]; PIAS4 (BIND) [PMID 15383276]; PINK1 (BioGRID) [PMID 33961781]; PKP3 (BIND/BioGRID/HPRD) [PMID 12707304]; PPP2R2B (BioGRID) [PMID 33961781]; PRXL2A (BioGRID) [PMID 33961781].
DSG3 interacts with RNF115 (BioGRID) [PMID 33961781]; SARAF (BioGRID) [PMID 33961781]; SIK1 (BioGRID) [PMID 33961781]; SOX2 (BioGRID) [PMID 34732716]; SRRT (BioGRID) [PMID 33961781]; SSUH2 (BioGRID) [PMID 33961781]; ST6GALNAC6 (BioGRID) [PMID 33961781]; STK11 (BioGRID) [PMID 33961781]; STX17 (BioGRID) [PMID 33961781]; WWOX (BioGRID) [PMID 24550385]; ZHX1 (BIND) [PMID 15383276].